Organism: Homo sapiens
Source: Gene Ontology annotations
Aspect: cellular component
Evidence codes: TAS traceable author statement

Genes annotated directly (1):
- COL22A1: part of, TAS PMID:21421911

GO term: collagen type XXII trimer
A collagen homotrimer of alpha1(XXII) chains; type XXII collagen triple helices acts as a cell adhesion ligand for skin epithelial cells and fibroblasts.
Identifier: GO:1990321
Parent terms: is a FACIT collagen trimer
